# PD005875

Organism: Homo sapiens
Source: Probes & Drugs

Targets (6):
- ADAMTS4 (ADAM metallopeptidase with thrombospondin type 1 motif 4): biochemical pActivity 7.19
- ADAMTS5 (ADAM metallopeptidase with thrombospondin type 1 motif 5): biochemical pActivity 7.03
- MMP1 (matrix metallopeptidase 1): biochemical pActivity 4.51
- MMP2 (matrix metallopeptidase 2): biochemical pActivity 5.82
- MMP8 (matrix metallopeptidase 8): biochemical pActivity 5.24
- MMP9 (matrix metallopeptidase 9): biochemical pActivity 5.48
